Organism: Homo sapiens
Source: miEAA, miRBase Seed family mature

microRNAs (2):
- hsa-miR-4491
- hsa-miR-4657

microRNA set: AUGUGGA
